DCP2
Saccharomyces cerevisiae, YeastEnrichr library PPI Hubs BioGRID 2018

Set type: interaction partners of the named gene

Genes (80):
- DOA1 (Doa1p)
- KOG1 (ubiquitin-binding TORC1 subunit KOG1)
- RPL1A (60S ribosomal protein uL1 RPL1A)
- PAB1 (polyadenylate-binding protein)
- CDC48 (AAA family ATPase CDC48)
- BFR1 (Bfr1p)
- RCI50 (Rci50p)
- STI1 (Hsp90 cochaperone STI1)
- FUB1 (Fub1p)
- RPN11 (proteasome regulatory particle lid subunit RPN11)
- TRS31 (TRAPP subunit TRS31)
- NOG1 (putative GTPase NOG1)
- VMA13 (H(+)-transporting V1 sector ATPase subunit H)
- XRN1 (chromatin-binding exonuclease XRN1)
- TOD6 (Tod6p)
- APL3 (Apl3p)
- DNM1 (dynamin-related GTPase DNM1)
- PUF4 (Puf4p)
- VLD1 (Vld1p)
- DSN1 (MIND complex subunit DSN1)
- HSP26 (chaperone protein HSP26)
- DEF1 (DNA damage-responsive RNA polymerase-degradation factor DEF1)
- MFA2 (mating pheromone a)
- GPH1 (glycogen phosphorylase)
- SPT6 (chromatin-remodeling histone chaperone SPT6)
- LSM3 (U4/U6-U5 snRNP complex subunit LSM3)
- EDC1 (Edc1p)
- DHH1 (DExD/H-box ATP-dependent RNA helicase DHH1)
- GRE2 (methylglyoxal reductase (NADPH-dependent) GRE2)
- RPL41A (60S ribosomal protein eL41 RPL41A)
- SCP160 (Scp160p)
- MNP1 (mitochondrial 54S ribosomal protein bL12m MNP1)
- LSM8 (U4/U6-U5 snRNP complex subunit LSM8)
- DCP2 (decapping enzyme complex catalytic subunit)
- NAM7 (ATP-dependent RNA helicase NAM7)
- RLM1 (Rlm1p)
- AHC1 (Ahc1p)
- TMA108 (Tma108p)
- ARG81 (Arg81p)
- PUF3 (mRNA-binding protein PUF3)
- TMA46 (translation machinery-associated protein TMA46)
- HTA1 (histone H2A)
- STE20 (mitogen-activated protein kinase kinase kinase kinase STE20)
- SSD1 (mRNA-binding translational repressor SSD1)
- YAR009C (truncated gag-pol fusion protein)
- TEF4 (translation elongation factor EF1B gamma)
- RPL16A (60S ribosomal protein uL13 RPL16A)
- PAT1 (deadenylation-dependent mRNA-decapping factor PAT1)
- INA22 (Ina22p)
- SPO14 (phospholipase D)
- CCR4 (CCR4-NOT core exoribonuclease subunit CCR4)
- SSB1 (Hsp70 family ATPase SSB1)
- ISW1 (chromatin-remodeling ATPase ISW1)
- LSM4 (U6 snRNA complex subunit LSM4)
- COR1 (ubiquinol--cytochrome-c reductase subunit COR1)
- SCD6 (Scd6p)
- CDC24 (Rho family guanine nucleotide exchange factor CDC24)
- CTK3 (Ctk3p)
- HRR25 (serine/threonine protein kinase HRR25)
- CPR1 (peptidylprolyl isomerase CPR1)
- CRM1 (exportin CRM1)
- EDC3 (Edc3p)
- CAF40 (CCR4-NOT core subunit CAF40)
- NUP84 (Nup84p)
- DCP1 (Dcp1p)
- EDC2 (Edc2p)
- NAB2 (mRNA-binding protein NAB2)
- TIF4632 (translation initiation factor eIF4G)
- CSE4 (centromeric DNA-binding histone H3-like protein CSE4)
- LSM1 (Lsm1p)
- ATP1 (F1F0 ATP synthase subunit alpha)
- LSM2 (Sm-like protein LSM2)
- LEU3 (leucine-responsive transcriptional regulator LEU3)
- RPP2B (ribosomal protein P2 RPP2B)
- DYN1 (dynein heavy chain)
- CMR2 (Cmr2p)
- STU1 (Stu1p)
- RPM2 (ribonuclease P)
- MAK21 (RNA-binding ribosome biosynthesis protein MAK21)
- UBP2 (ubiquitin-specific protease UBP2)
